ovarian sex-cord stromal tumor
Rattus norvegicus, Rat Genome Database disease ontology annotations

A sex cord-gonadal stromal tumor that arises from the ovary and is composed of granulosa cells, Sertoli cells, Leydig cells, theca cells, and fibroblasts.

Identifier: DOID:0080369
Parent terms: is a sex cord-gonadal stromal tumor
Evidence codes: ISO sequence orthology

Genes annotated directly (2):
- Stk11 (serine/threonine kinase 11): ISO from ClinVar PMID:15188174
- Tert (telomerase reverse transcriptase): ISO from ClinVar PMID:23348503
